# FOXC1 (forkhead box C1)

Organism: Homo sapiens
Source: ChEA3 tissue library, colon
Content: genes co-expressed with the factor in samples of this tissue

Co-expressed genes (300):
ICAM5, SLC22A31, CILP2, KCNH3, ZIC2, ISYNA1, CSAG3, LARGE2, RTN4RL2, OTX1, CPNE7, NKX2-8, FBXL16, ANKRD19P, GABRD, DMKN, HBE1, PTH2, AP3S1, ARHGEF19, FAAHP1, TNNI3, GTSF1, HOXC9, KREMEN2,
KLK8, PRRT4, SLC4A11, KLHL17, ARL14EPL, TNNT1, CGB7, DNAAF3, M1AP, ATP2A1, MED27, GRIN2D, IGF2BP3, IRX4, CST6, SPDYC, UBE2S, UTP4, DUSP4, NPM2, SLC4A3, NMU, KCNQ2, FOXK2, CRLF1,
WNT16, DBNDD1, CTU2, FSCN1, RAC3, LHX2, KHSRPP1, NTSR1, BOP1, TGFBR3L, ZNF503, MAPK12, TP73, TSPAN5, MAGEB2, GSTM3P1, NPW, GPAT2, ASIC3, CDT1, CDH3, CBARP, PABPC4, RP1-85D24.1, ACTR5,
PPP2R2C, PLEKHN1, MSLNL, KLC2, GSTT2, GCSH, SYT3, HS3ST1, ASIC1, HIGD1AP4, NUP188, STIP1, AMH, ARHGAP40, NT5C3B, ELFN2, VARS1, HAS3, POMGNT2, TUBG1, MSX1, HMGA1, CSAG2, RECQL4, TMEM59L,
CPLX1, BYSL, CDR2L, ETNK2, FGFRL1, RTBDN, MTHFD1L, FAM171A2, RASGEF1A, SHISA8, SLC3A2, CLDND1, DIRAS1, SLC6A17, KRTAP2-2, EEF1A2, DDN, CHD5, NKD2, ERRFI1, PRAME, CHPF, HGS, B4GALNT1, NXPH4,
TAF9P3, NOC2L, PAK6, MAD2L2, GTF2H4, HES4, C2CD4C, PDP1, SPINDOC, TMEM132A, ALYREF, CSNK2A1, MALSU1, NME1, CCNP, CDH22, TMEM221, DLX4, PKN3, CBX2, KHDC1L, NTF4, TMEM151A, PYCR1, BTG3,
WNT3A, ERCC2, STMN3, KPNA2, CTB-60B18.10, PAX2, YRDC, HAGHL, CTB-60B18.23, DHX30, IER5L, SRRM3, PRMT1, DNMT3B, DBN1, PRMT5, SLC41A1, USP39, ADGRL1, QRICH2, LMX1B, SMG8, PITX3, UNC13A, FOXD1,
FDXR, PPP1R1C, TRIM28, FOXD4, UBFD1, MAGEA2, GPR3, ABHD10, PHLDA1, MTA1, MRGBP, AMZ2, MOSPD1, NPM3, SLC16A8, GCAT, MROH6, NXN, FOSL1, GPS1, ADSL, AKAP12, NAT14, XAB2, SIX4,
TRIM74, EXOSC9, PRR7, AOC2, FAM131C, PARP2, POLR3G, CDC20, CDH24, SNAPC4, BUD23, TGIF1, SH2D5, SRP68, RHPN1, TUBB4A, HEATR6, ARHGEF4, ATAD3A, NACC1, EMC8, GFY, UNC5A, ZC3HC1, CD164L2,
LMTK3, WNT8B, ZIC5, CDK2, NOB1, UBE2O, UTP18, SNRPB, EPOP, WRAP73, MPP3, QSOX2, CBX6, H2AX, SLC10A4, NKX6-1, ZDHHC11, PABIR2, MC1R, ETV5, ONECUT3, USP10, ALOXE3, CTB-60B18.22, GEMIN4,
MAFG, AC026954.6, CCT4, CIBAR1, KRT10-AS1, GAMT, MAGEA3, TOP1, RUVBL2, PABPC1, GTF2E2, VWA5B2, GAPDHS, NAB2, FTH1P19, POLRMT, FBXO41, DNAAF5, ATP6V1E2, SOX12, BCAN, NOP2, YARS1, CCT7, ACD,
TRMT112, NKRF, FXR1, TWNK, ELAC2, PLK1, PERM1, CFAP77, ARID3C, RAD23B, NUTF2, FBXO2, ALOX12B, CCDC137, MAPT, RP11-114H23.3, TYMS, PTBP1, FOXD4L1, CTXN1, CBX1, EPN2, CELSR1, TBCD, PHF13
